# Abdominal obesity

Organism: Homo sapiens
Source: Human Phenotype Ontology gene annotations

Excessive fat around the stomach and abdomen.

Genes with this phenotype in their diseases (34):
- AIP (AHR interacting HSP90 co-chaperone): ACTH-secreting pituitary adenoma (OMIM:219090)
- ARL6 (ARF like GTPase 6): Bardet-Biedl syndrome 1 (OMIM:209900, 1/1)
- ARMC5 (armadillo repeat containing 5): Cushing syndrome due to bilateral macronodular adrenocortical disease (ORPHA:189427, frequent); ACTH-independent macronodular adrenal hyperplasia 2 (OMIM:615954, occasional)
- ATRX (ATRX chromatin remodeler): Cushing disease (ORPHA:96253, frequent)
- BBS1 (Bardet-Biedl syndrome 1): Bardet-Biedl syndrome 1 (OMIM:209900, 1/1)
- BLM (BLM RecQ like helicase): Bloom syndrome (ORPHA:125, occasional)
- BRAF (B-Raf proto-oncogene, serine/threonine kinase): Cushing disease (ORPHA:96253, frequent)
- CCDC28B (coiled-coil domain containing 28B): Bardet-Biedl syndrome 1 (OMIM:209900, 1/1)
- CDH23 (cadherin related 23): Cushing disease (ORPHA:96253, frequent)
- CUL4B (cullin 4B): intellectual developmental disorder, X-linked, syndromic, Cabezas type (OMIM:300354, 15/19)
- DYRK1B (dual specificity tyrosine phosphorylation regulated kinase 1B): abdominal obesity-metabolic syndrome 3 (OMIM:615812, 26/26)
- GNAS (GNAS complex locus): Cushing syndrome due to bilateral macronodular adrenocortical disease (ORPHA:189427, frequent)
- HERC2 (HECT and RLD domain containing E3 ubiquitin protein ligase 2): Prader-Willi syndrome (OMIM:176270)
- KDM1A (lysine demethylase 1A): Cushing syndrome due to bilateral macronodular adrenocortical disease (ORPHA:189427, frequent)
- LIPE (lipase E, hormone sensitive type): LIPE-related familial partial lipodystrophy (OMIM:615980)
- MAGEL2 (MAGE family member L2): Schaaf-Yang syndrome (ORPHA:398069, frequent); Prader-Willi syndrome (OMIM:176270)
- MKRN3 (makorin ring finger protein 3): Prader-Willi syndrome (OMIM:176270)
- MKRN3-AS1 (MKRN3 antisense RNA 1): Prader-Willi syndrome (OMIM:176270)
- NKAP (NFKB activating protein): intellectual developmental disorder, X-linked, syndromic, Hackmann-Di Donato type (OMIM:301039, 5/10)
- NPAP1 (nuclear pore associated protein 1): Prader-Willi syndrome (OMIM:176270)
- NR3C1 (nuclear receptor subfamily 3 group C member 1): Cushing disease (ORPHA:96253, frequent)
- PDE11A (phosphodiesterase 11A): Carney complex (ORPHA:1359, occasional)
- PRKAR1A (protein kinase cAMP-dependent type I regulatory subunit alpha): Carney complex, type 1 (OMIM:160980, 1/1); Carney complex (ORPHA:1359, occasional)
- PWAR1 (Prader Willi/Angelman region RNA 1): Prader-Willi syndrome (OMIM:176270)
- PWRN1 (Prader-Willi region non-protein coding RNA 1): Prader-Willi syndrome (OMIM:176270)
- RNPC3 (RNA binding region (RNP1, RRM) containing 3): isolated growth hormone deficiency, type 5 (OMIM:618160)
- SIM1 (SIM bHLH transcription factor 1): SIM1-related Prader-Willi-like syndrome (ORPHA:398079, frequent)
- SNHG14 (small nucleolar RNA host gene 14): Prader-Willi syndrome (OMIM:176270)
- SNORD115-1 (small nucleolar RNA, C/D box 115-1): Prader-Willi syndrome (OMIM:176270)
- SNORD116-1 (small nucleolar RNA, C/D box 116-1): Prader-Willi syndrome (OMIM:176270)
- TP53 (tumor protein p53): Cushing disease (ORPHA:96253, frequent)
- USP48 (ubiquitin specific peptidase 48): Cushing disease (ORPHA:96253, frequent)
- USP8 (ubiquitin specific peptidase 8): Cushing disease (ORPHA:96253, frequent); ACTH-secreting pituitary adenoma (OMIM:219090)
- ZPR1 (ZPR1 zinc finger): growth restriction, hypoplastic kidneys, alopecia, and distinctive facies (OMIM:619321, 4/4)

Identifier: HP:0012743
Synonyms: Central obesity
Parent terms: is a Obesity
